Organism: Saccharomyces cerevisiae S288C
Source: Alliance of Genome Resources disease annotations
Evidence codes: ISS sequence or structural similarity

Associated genes (1):
- NAN1 (Nan1p): implicated, ISS based on PAFAH1B1 (Hsa) PMID:28542158

Disease: subcortical band heterotopia
A congenital nervous system abnormality characterized by migration of neurons to ectopic locations in the brain where the neurons form areas that appear as band-like clusters of white tissue underneath the gray tissue of the cerebral cortex.
Identifier: DOID:0111169
Synonyms: band heterotopia; band heterotopia of brain; BH; bilateral subcortical heterotopia; DC syndrome; double cortex
Parent terms: is a congenital nervous system abnormality
